cell migration
Danio rerio, ZFIN single-gene phenotypes, by affected structure or process

The controlled self-propelled movement of a cell from one site to a destination guided by molecular cues.

Identifier: GO:0016477
Parent terms: is a cell motility
Child terms with annotated genes: ameboidal-type cell migration (160); neuron migration (31); hepatocyte cell migration (2); chondrocyte intercalation involved in growth plate cartilage morphogenesis (5); substrate-dependent cell migration (1); glial cell migration (5); primordial germ cell migration (15); muscle cell migration (11); cell migration in hindbrain (4); hypothalamus cell migration (3); forebrain cell migration (3); angioblast cell migration (16); hematopoietic stem cell migration (6); cell migration involved in kidney development (3); endothelial cell migration (32); neuromast primordium migration (33); leukocyte migration (19); cell chemotaxis (9); cell migration involved in heart development (31); cell migration involved in somitogenic axis elongation (1); lymphoid lineage cell migration (6)
Aspect: biological process
Further genes annotated only to more specific terms: 326

Genes whose perturbation gives this phenotype (106):
- nusap1 (nucleolar and spindle associated protein 1): (disrupted) AB + MO1-nusap1 ZDB-PUB-110110-20
- unm_t30656: (quality) unm_t30656<t30656> (TU) ZDB-PUB-060606-1
- unm_t31147: (quality) unm_t31147<t31147> (TU) ZDB-PUB-060606-1
- unm_t30330: (quality) unm_t30330<t30330> (TU) ZDB-PUB-060606-1
- csf3r (colony stimulating factor 3 receptor): (disrupted) nz117Tg + MO1-csf3r ZDB-PUB-090116-21
- unm_t30884: (quality) unm_t30884<t30884> (TU) ZDB-PUB-060606-1
- unm_t30710: (quality) unm_t30710<t30710> (TU) ZDB-PUB-060606-1
- unm_t30886: (quality) unm_t30886<t30886> (TU) ZDB-PUB-060606-1
- unm_t30168: (quality) unm_t30168<t30168> (TU) ZDB-PUB-060606-1
- wnt5b (wingless-type MMTV integration site family, member 5b): (disrupted) WT + MO2-wnt5b ZDB-PUB-051101-8
- unm_t30375: (quality) unm_t30375<t30375> (TU) ZDB-PUB-060606-1
- unm_t30264: (quality) unm_t30264<t30264> (TU) ZDB-PUB-060606-1
- unm_t30427: (quality) unm_t30427<t30427> (TU) ZDB-PUB-060606-1
- unm_t30908: (quality) unm_t30908<t30908> (TU) ZDB-PUB-060606-1
- unm_t30490: (quality) unm_t30490<t30490> (TU) ZDB-PUB-060606-1
- unm_t30956: (quality) unm_t30956<t30956> (TU) ZDB-PUB-060606-1
- unm_t30492: (quality) unm_t30492<t30492> (TU) ZDB-PUB-060606-1
- unm_t30958: (quality) unm_t30958<t30958> (TU) ZDB-PUB-060606-1
- unm_t30563: (quality) unm_t30563<t30563> (TU) ZDB-PUB-060606-1
- unm_t30426: (quality) unm_t30426<t30426> (TU) ZDB-PUB-060606-1
- unm_t30260: (quality) unm_t30260<t30260> (TU) ZDB-PUB-060606-1
- unm_t31072: (quality) unm_t31072<t31072> (TU) ZDB-PUB-060606-1
- unm_t30712: (quality) unm_t30712<t30712> (TU) ZDB-PUB-060606-1
- unm_t30376: (quality) unm_t30376<t30376> (TU) ZDB-PUB-060606-1
- unm_t30196: (quality) unm_t30196<t30196> (TU) ZDB-PUB-060606-1
- fzd2 (frizzled class receptor 2): (disrupted) zf5Tg + MO2-fzd2 + MO3-fzd2 ZDB-PUB-051101-8; (disrupted) WT + MO2-fzd2 + MO3-fzd2 ZDB-PUB-051101-8
- unm_t30262: (quality) unm_t30262<t30262> (TU) ZDB-PUB-060606-1
- unm_t31149: (quality) unm_t31149<t31149> (TU) ZDB-PUB-060606-1
- unm_t30497: (quality) unm_t30497<t30497> (TU) ZDB-PUB-060606-1
- ift88 (intraflagellar transport 88 homolog): (arrested) sqet33D10Et + MO2-ift88 (AB) ZDB-PUB-090112-10
- unm_t31151: (quality) unm_t31151<t31151> (TU) ZDB-PUB-060606-1
- unm_t30596: (quality) unm_t30596<t30596> (TU) ZDB-PUB-060606-1
- unm_t30299: (quality) unm_t30299<t30299> (TU) ZDB-PUB-060606-1
- unm_t31071: (quality) unm_t31071<t31071> (TU) ZDB-PUB-060606-1
- unm_t30849: (quality) unm_t30849<t30849> (TU) ZDB-PUB-060606-1
- unm_t30912: (quality) unm_t30912<t30912> (TU) ZDB-PUB-060606-1
- unm_t30847: (quality) unm_t30847<t30847> (TU) ZDB-PUB-060606-1
- unm_t30197: (quality) unm_t30197<t30197> (TU) ZDB-PUB-060606-1
- unm_t30200: (quality) unm_t30200<t30200> (TU) ZDB-PUB-060606-1
- unm_t31145: (quality) unm_t31145<t31145> (TU) ZDB-PUB-060606-1
- unm_t30503: (quality) unm_t30503<t30503> (TU) ZDB-PUB-060606-1
- unm_t30337: (quality) unm_t30337<t30337> (TU) ZDB-PUB-060606-1
- unm_t30959: (quality) unm_t30959<t30959> (TU) ZDB-PUB-060606-1
- lmo4la (LIM domain only 4-like a): (disrupted) WT + MO2-lmo4a + MO3-lmo4a ZDB-PUB-070820-2
- unm_t30167: (quality) unm_t30167<t30167> (TU) ZDB-PUB-060606-1
- unm_t30491: (quality) unm_t30491<t30491> (TU) ZDB-PUB-060606-1
- unm_t31070: (quality) unm_t31070<t31070> (TU) ZDB-PUB-060606-1
- unm_t30709: (quality) unm_t30709<t30709> (TU) ZDB-PUB-060606-1
- unm_t30501: (quality) unm_t30501<t30501> (TU) ZDB-PUB-060606-1
- unm_t30334: (quality) unm_t30334<t30334> (TU) ZDB-PUB-060606-1
- pkd2 (polycystic kidney disease 2): (arrested) sqet33D10Et + MO7-pkd2 (AB) ZDB-PUB-090112-10
- cdx4 (caudal type homeobox 4): (disrupted) cdx4<hi2188aTg/+> ZDB-PUB-080226-20; (delayed) cdx4<hi2188aTg/hi2188aTg> ZDB-PUB-080226-20; (disrupted) cdx4<hi2188aTg/hi2188aTg> ZDB-PUB-080226-20
- unm_t30331: (quality) unm_t30331<t30331> (TU) ZDB-PUB-060606-1
- unm_t30595: (quality) unm_t30595<t30595> (TU) ZDB-PUB-060606-1
- unm_t30336: (quality) unm_t30336<t30336> (TU) ZDB-PUB-060606-1
- nav3 (neuron navigator 3): (disrupted) s870Tg + MO1-nav3 ZDB-PUB-110511-16
- unm_t30291: (quality) unm_t30291<t30291> (TU) ZDB-PUB-060606-1
- unm_t30259: (quality) unm_t30259<t30259> (TU) ZDB-PUB-060606-1
- unm_t31073: (quality) unm_t31073<t31073> (TU) ZDB-PUB-060606-1
- unm_t30814: (quality) unm_t30814<t30814> (TU) ZDB-PUB-060606-1
- unm_t30169: (quality) unm_t30169<t30169> (TU) ZDB-PUB-060606-1
- unm_t30711: (quality) unm_t30711<t30711> (TU) ZDB-PUB-060606-1
- unm_t30561: (quality) unm_t30561<t30561> (TU) ZDB-PUB-060606-1
- unm_t30562: (quality) unm_t30562<t30562> (TU) ZDB-PUB-060606-1
- unm_t30559: (quality) unm_t30559<t30559> (TU) ZDB-PUB-060606-1
- unm_t30498: (quality) unm_t30498<t30498> (TU) ZDB-PUB-060606-1
- unm_t30502: (quality) unm_t30502<t30502> (TU) ZDB-PUB-060606-1
- unm_t30135: (quality) unm_t30135<t30135> (TU) ZDB-PUB-060606-1
- unm_t30329: (quality) unm_t30329<t30329> (TU) ZDB-PUB-060606-1
- unm_t30300: (quality) unm_t30300<t30300> (TU) ZDB-PUB-060606-1
- unm_t30888: (quality) unm_t30888<t30888> (TU) ZDB-PUB-060606-1
- unm_t30887: (quality) unm_t30887<t30887> (TU) ZDB-PUB-060606-1
- unm_t30201: (quality) unm_t30201<t30201> (TU) ZDB-PUB-060606-1
- unm_t30658: (quality) unm_t30658<t30658> (TU) ZDB-PUB-060606-1
- amotl2a (angiomotin like 2a): (disrupted) TU + MO1-amotl2a ZDB-PUB-070303-6
- unm_t30261: (quality) unm_t30261<t30261> (TU) ZDB-PUB-060606-1
- unm_t30265: (quality) unm_t30265<t30265> (TU) ZDB-PUB-060606-1
- unm_t30494: (quality) unm_t30494<t30494> (TU) ZDB-PUB-060606-1
- unm_t30335: (quality) unm_t30335<t30335> (TU) ZDB-PUB-060606-1
- unm_t30560: (quality) unm_t30560<t30560> (TU) ZDB-PUB-060606-1
- unm_t30328: (quality) unm_t30328<t30328> (TU) ZDB-PUB-060606-1
- unm_t30657: (quality) unm_t30657<t30657> (TU) ZDB-PUB-060606-1
- unm_t30660: (quality) unm_t30660<t30660> (TU) ZDB-PUB-060606-1
- trim33 (tripartite motif containing 33): (quality) trim33<t30813> (TU) ZDB-PUB-060606-1
- unm_t30258: (quality) unm_t30258<t30258> (TU) ZDB-PUB-060606-1
- unm_t30655: (quality) unm_t30655<t30655> (TU) ZDB-PUB-060606-1
- unm_t30430: (quality) unm_t30430<t30430> (TU) ZDB-PUB-060606-1
- unm_t30134: (quality) unm_t30134<t30134> (TU) ZDB-PUB-060606-1
- unm_t30850: (quality) unm_t30850<t30850> (TU) ZDB-PUB-060606-1
- slc37a2 (solute carrier family 37 member 2): (quality) slc37a2<t30913> (TU) ZDB-PUB-060606-1; (quality) slc37a2<t30301> (TU) ZDB-PUB-060606-1
- unm_t30198: (quality) unm_t30198<t30198> (TU) ZDB-PUB-060606-1
- unm_t30429: (quality) unm_t30429<t30429> (TU) ZDB-PUB-060606-1
- unm_t30957: (quality) unm_t30957<t30957> (TU) ZDB-PUB-060606-1
- unm_t30267: (quality) unm_t30267<t30267> (TU) ZDB-PUB-060606-1
- rgs4 (regulator of G protein signaling 4): (process quality) m1018Tg + MO1-rgs4 ZDB-PUB-110920-20
- unm_t30909: (quality) unm_t30909<t30909> (TU) ZDB-PUB-060606-1
- unm_t30428: (quality) unm_t30428<t30428> (TU) ZDB-PUB-060606-1
- unm_t30782: (quality) unm_t30782<t30782> (TU) ZDB-PUB-060606-1
- unm_t30263: (quality) unm_t30263<t30263> (TU) ZDB-PUB-060606-1
- unm_t30199: (quality) unm_t30199<t30199> (TU) ZDB-PUB-060606-1
- slc7a7 (solute carrier family 7 member 7): (quality) slc7a7<t30713> (TU) ZDB-PUB-060606-1
- unm_t30714: (quality) unm_t30714<t30714> (TU) ZDB-PUB-060606-1
- unm_t30268: (quality) unm_t30268<t30268> (TU) ZDB-PUB-060606-1
- unm_t30960: (quality) unm_t30960<t30960> (TU) ZDB-PUB-060606-1
- unm_t31074: (quality) unm_t31074<t31074> (TU) ZDB-PUB-060606-1
- unm_t30659: (quality) unm_t30659<t30659> (TU) ZDB-PUB-060606-1
